# Charcot-Marie-Tooth disease type 4B3

Organism: Homo sapiens
Source: Alliance of Genome Resources disease annotations
Evidence codes: IAGP association of genotype and phenotype; IEA electronic annotation

A Charcot-Marie-Tooth disease type 4 that has material basis in homozygous or compound heterozygous mutation in the SBF1 gene on chromosome 22q.

Associated genes (1):
- SBF1 (SET binding factor 1): implicated via orthology, IEA based on Sbf1 (Mmu), sbf1 (Dre) | implicated, IAGP

Identifier: DOID:0110194
Synonyms: Charcot-Marie-Tooth disease, demyelinating, type 4B3; CMT4B3; SBF1-RELATED CONDITION
Parent terms: is a Charcot-Marie-Tooth disease type 4; is a autosomal recessive disease
